Organism: Arabidopsis thaliana
Source: Gene Ontology annotations
Aspect: molecular function
Evidence codes: IDA direct assay; ISS sequence or structural similarity

Genes annotated directly (16):
- MBD1 (methyl-CPG-binding domain 1): enables, ISS PMID:12787239
- MBD10 (methyl-CPG-binding domain 10): enables, ISS PMID:12787239
- MBD11 (methyl-CPG-binding domain 11): enables, ISS PMID:12787239
- MBD12 (methyl-CPG-binding domain 12): enables, ISS PMID:12787239
- MBD13 (methyl-CPG-binding domain protein 13): enables, ISS PMID:12787239
- MBD3 (methyl-CPG-binding domain 3): enables, ISS PMID:12787239
- MBD4 (methyl-CPG-binding domain 4): enables, ISS PMID:12787239
- MBD5 (methyl-CPG-binding domain protein 5): enables, IDA PMID:12787239; ISS PMID:12787239
- MBD6 (methyl-CPG-binding domain 6): enables, IDA PMID:12787239; ISS PMID:12787239
- MBD7 (methyl-CPG-binding domain 7): enables, IDA PMID:12787239; IDA PMID:25684209; ISS PMID:12787239
- MBD8 (methyl-CPG-binding domain 8): enables, ISS PMID:12787239
- MBD9 (methyl-CPG-binding domain 9): enables, ISS PMID:12787239
- SUVH4 (histone-lysine N-methyltransferase, H3 lysine-9 specific SUVH4-like protein): enables, IDA PMID:17239600
- SUVH6 (SU(VAR)3-9 homolog 6): enables, IDA PMID:17239600
- VIM1 (Zinc finger (C3HC4-type RING finger) family protein): enables, IDA PMID:17239600; ISS
- VIM3 (Zinc finger (C3HC4-type RING finger) family protein): enables, IDA PMID:17239600

Genes annotated directly: enables, ISS (4):
ORTHL, VIM2, VIM4, VIM5

GO term: methyl-CpG binding
Binding to a methylated cytosine/guanine dinucleotide.
Identifier: GO:0008327
Parent terms: is a nucleotide binding; is a sequence-specific DNA binding
